# Beta-glucuronidases (B-GLR)

Organism: Drosophila melanogaster
Source: FlyBase gene groups

Members (2):
- betaGlu (beta glucuronidase)
- CG15117 (uncharacterized protein)

Identifier: FBgg0001347
Parent terms: subgroup of O-glycosyl hydrolases (OGH)
